# SETDB2 (SET domain bifurcated histone lysine methyltransferase 2)

Organism: Homo sapiens
Source: ChEA3 tissue library, hematopoietic
Content: genes co-expressed with the factor in samples of this tissue

Co-expressed genes (300):
RP11-266I3.9, RP11-497K15.1, C22orf23, MAPK1, RP1-319M7.2, KNOP1P5, LCN9, MTBP, NNT, GAPDHP47, KPNA4, TASOR2, RP11-112J1.3, ADO, GLUD1P2, METTL6, L3MBTL2, MAK16, EXT2, PDLIM5, ZNF101P2, MS4A2, TMEM218, CTD-2110K23.1, ADH5P3,
GLUD1P6, RP11-226L15.1, RP11-438J1.1, SUV39H1, NBN, MRE11P1, CTD-2006C1.10, TXNRD3, BNIP3P25, CCT5P2, PDPR, ABCC4, RBBP4P3, MFSD11, RP11-320P11.1, SP4, CCT6P2, TM2D3, KLHDC1, UGT2B25P, SIGLEC10, GIT2, RPL31P28, VEGFB, RP11-371E8.4,
ODF2L, TMCC1, POLR2H, SAPCD2, RP11-341N2.5, BRAFP1, UGT2B11, SGCA, GATD3, RP11-3K16.1, FRZB, DHRS3, CTB-88F18.3, CEP104, DCTPP1, ANKRD36B, SMOC2, ISG20L2, PTPDC1, VHL, ASMTL, RPL7L1P10, SINHCAF, LRRC37A5P, MGAT2,
SLC40A1, ZNF256, TGM5, RINT1, SULT1A1, ACTL11P, GJD4, RPL5P6, TVP23CP1, CYCSP45, RP11-496H15.2, GGPS1, CCT6A2P, IGHVII-20-3, PPP2R2D, PSMA2P1, POLG2, CLNS1A, SLC10A1, OR6K1P, SLC1A2, CTC-435M10.3, HNRNPA3P10, SLC39A11, POLK,
FAM86B3P, ATP6V0A2, GDE1, ASB18, GLOD5, ADAT1, ZIK1P1, VEZF1P1, CFHR3, SPMIP4, IL17RA, PDSS1P1, ATP1A2, NPHP3-ACAD11, RP5-1100H13.3, ANKUB1, RFX5, CYP17A1, TXNDC15, HERC2P3, RPL5P33, MAP3K13, PAK3, PIP4K2C, CACNA1F,
FGF5, TARBP1, SCNN1D, SERBP1P5, OR7A17, FOXN2, POTEE, RP11-531F16.3, SEC31A, AC008155.1, RCC1L, RP11-561B11.1, SLC5A7, KCNMB2, CPNE1, RP11-466F5.6, PHYKPL, ASZ1, TXLNB, AC141586.5, KLHL34, FAM197Y9, RPS27P25, SDHD, SCN7A,
LCLAT1, MICALL1, FAM199X, MPP1, RP11-10G12.1, FYB2, RP11-820K3.3, PYROXD2, RP11-347C12.3, RP11-114H23.3, AC007325.4, ZNF461, KATNIP, FAM9B, TSPAN10, SLC24A2, FAM120B, TLK1, TLCD3B, RP11-467I20.3, ZRSR2, TMPO, RPL21P2, TACC2, FIRRM,
DNAJC5B, RP11-120B7.1, LRRC37A11P, CX3CL1, CIMIP5, LRRD1, TTC41P, ACTBP2, HMGN1P19, RP11-832N8.1, LYPD6, AP4S1, PLAGL1, TAF10, RORB, NUP214, COL28A1, RP11-118H4.1, LDAF1, FKBP7, TMEM230, TAPT1, FBXL20, CARM1LP, LUC7L,
CLBA1, P2RX5-TAX1BP3, WNT7A, RNF2, KANK3, XRN1, SSR2, CCDC34, TMPRSS11B, CDAN1, PRR5-ARHGAP8, GLMN, AGMO, CDV3, CTD-2160D9.1, GALR1, FNBP1P1, KRABD5, CABP4, LRMDA, AC156455.2, AFF2, AKAP6, MED18, ZNF587,
ZNF644, MED15, KLHL26, RPL7P2, NIT2, CTD-2073O6.1, PSG11, GLIPR1L1, SETD2, MAP1A, CIBAR1P2, HNRNPA1P12, UGT2B4, NTN5, TCAF1P1, SLC38A2, IGKV3-34, GU182354.3, NRDC, RDH8, TMBIM4, ACBD3, PRAMEF28P, UQCRHL, RP11-361F15.5,
INTS2, RP6-166C19.12, RP6-166C19.13, RP6-166C19.15, RP6-166C19.16, RP6-166C19.19, RP6-166C19.21, RP5-1014O16.9, REXO1L4P, TRAPPC2P9, RP1-37N7.7, KRTAP9-11P, AC087499.8, AC005042.1, AC006499.9, AC007322.5, AC008622.1, AC008641.1, AC011380.1, AC012363.1, AC016734.1, AC018902.1, AC022210.1, AC026449.1, AC055866.1,
AC069499.1, AC073130.2, AC091304.1, AC098784.1, AC104581.1, AC105009.1, AC126407.1, AL049872.1, AL138751.1, AL158839.1, AL356135.1, AP001888.1, CR759815.1, CR847794.1, CT476828.15, CT476828.7, CT476828.8, CTD-2031P19.4, GU182354.5, GU182358.3, HCG19P, IGHD1-1, IGHD1-14, IGHD1-20, IGHD1-26
